# normal RNA level during cellular response to zinc ion starvation

Organism: Schizosaccharomyces pombe
Source: PomBase single-locus phenotype annotations

A cell phenotype observed in the vegetative growth phase of the life cycle in which the amount of RNA measured in a cell during a cellular response to zinc ion starvation is normal (i.e. indistinguishable from wild type). Total RNA or a specific RNA may be affected.

Genes whose perturbation gives this phenotype (6):
- pap1 (DNA-binding transcription factor, oxidative stress-responsive Pap1/Caf3): pap1delta (deletion, transcript expression level) PMID:39761853
- sod1 (superoxide dismutase Sod1): sod1+ (wild_type, Ectopic, Western blot assay) PMID:39761853
- sty1 (mitogen-activated protein kinase Sty1): sty1delta (deletion, transcript expression level) PMID:39761853
- loz1 (zf-C2H2 type transcription factor): loz1delta (deletion, reporter gene assay) PMID:29529046
- caf1 (CCR4-NOT core DEDD family RNase subunit Caf1): caf1-D53A,E55A (amino_acid_mutation, Not assayed or wild type, transcript expression level) PMID:39761853
- atf1 (Atf-CREB family transcription factor Atf1): atf1delta (deletion, transcript expression level) PMID:39761853

Identifier: FYPO:0006829
Synonyms: normal RNA level during cellular response to zinc ion starvation during vegetative growth; normal RNA level during cellular response to zinc starvation; normal RNA level during zinc ion starvation; normal RNA level in response to zinc ion starvation; normal transcript level during cellular response to zinc ion starvation
Parent terms: is a normal RNA level during vegetative growth
